Organism: Mus musculus
Source: Mouse Genome Informatics, Mammalian Phenotype annotations of single-gene genotypes
Further genes annotated only to more specific terms: 544

Genes whose perturbation gives this phenotype (57):
- Runx3 (runt related transcription factor 3): Runx3<tm1Yg>/Runx3<tm1Yg> PMID:15514019; Runx3<tm3.1Yg>/Runx3<tm3.1Yg> PMID:19233693
- Spry2 (sprouty RTK signaling antagonist 2): Spry2<tm1.1Mrt>/Spry2<tm1.1Mrt> PMID:15809037; Spry2<tm1Ayos>/Spry2<tm1Ayos> PMID:15937482
- Dennd5b (DENN domain containing 5B): Dennd5b<em1Smgo>/Dennd5b<em1Smgo> PMID:30837651
- Apoe (apolipoprotein E): Apoe<tm1Bres>/Apoe<tm1Bres> PMID:1423598; Apoe<tm1Bres>/Apoe<+> PMID:1423598
- Slc9a3 (solute carrier family 9 (sodium/hydrogen exchanger), member 3): Slc9a3<tm1Ges>/Slc9a3<tm1Ges> PMID:9662405
- Slc26a6 (solute carrier family 26, member 6): Slc26a6<tm1Sole>/Slc26a6<tm1Sole> PMID:15574486; Slc26a6<tm1Sole>/Slc26a6<tm1Sole> PMID:17170027
- Ccnd1 (cyclin D1): Ccnd1<tm1Wbg>/Ccnd1<tm1Wbg> PMID:19914164
- Sox10 (SRY (sex determining region Y)-box 10): Sox10<gt>/Sox10<gt> PMID:3855546
- Cckbr (cholecystokinin B receptor): Cckbr<tm1Tom>/Cckbr<tm1Tom> PMID:8876222
- Ephb2 (Eph receptor B2): Ephb2<tm1Jf>/Ephb2<tm1Jf> PMID:19914164
- Gnai2 (G protein subunit alpha i2): Gnai2<tm1Lbi>/Gnai2<tm1Lbi> PMID:8613481
- Fut2 (fucosyltransferase 2): Fut2<tm1Sdo>/Fut2<tm1Sdo> PMID:14967068
- Chrm3 (cholinergic receptor, muscarinic 3, cardiac): Chrm3<tm1Jwe>/Chrm3<tm1Jwe> PMID:11959688
- Slc26a1 (solute carrier family 26 (sulfate transporter), member 1): Slc26a1<tm1Mark>/Slc26a1<tm1Mark> PMID:20160351
- Stard10 (StAR related lipid transfer domain containing 10): Stard10<tm1Saaa>/Stard10<tm1Saaa> PMID:23200860
- Ca2 (carbonic anhydrase 2): Car2<n>/Car2<n> PMID:16217040
- Slc4a9 (solute carrier family 4, sodium bicarbonate cotransporter, member 9): Slc4a9<tm1Ges>/Slc4a9<tm1Ges> PMID:17170027
- Ca9 (carbonic anhydrase 9): Car9<tm1Spas>/Car9<tm1Spas> PMID:16217040
- Cd44 (CD44 antigen): Cd44<tm1Ugu>/Cd44<tm1Ugu> PMID:10859330; Cd44<tm1.1Ugu>/Cd44<tm1.1Ugu> PMID:10859330
- Slc6a4 (solute carrier family 6 (neurotransmitter transporter, serotonin), member 4): Slc6a4<tm1Kpl>/Slc6a4<tm1Kpl> PMID:27111230; Slc6a4<tm2.1Rbl>/Slc6a4<tm2.1Rbl> PMID:27111230
- Muc2 (mucin 2): Muc2<wnn>/Muc2<wnn> PMID:18318598; Muc2<keny>/Muc2<keny>
- Kcne3 (potassium voltage-gated channel, Isk-related subfamily, gene 3): Kcne3<tm1.1Tjj>/Kcne3<tm1.1Tjj> PMID:20051516
- Lep (leptin): Lep<ob>/Lep<ob> PMID:17023554
- Kit (Kit proto-oncogene receptor tyrosine kinase): Kit<W>/Kit<W-v> PMID:11438492
- Gkn2 (gastrokine 2): Gkn2<tm1.1(KOMP)Vlcg>/Gkn2<tm1.1(KOMP)Vlcg> PMID:26974160
- Tff2 (trefoil factor 2 (spasmolytic protein 1)): Tff2<tm1Blin>/Tff2<tm1Blin> PMID:16121031
- Scnn1b (sodium channel, nonvoltage-gated 1 beta): Scnn1b<tm1.1Ipt>/Scnn1b<tm1.1Ipt> PMID:10589691; Scnn1b<tm1.1Ipt>/Scnn1b<+> PMID:10589691
- Slc26a3 (solute carrier family 26, member 3): Slc26a3<tm1Sole>/Slc26a3<tm1Sole> PMID:17001077; Slc26a3<tm1Sole>/Slc26a3<tm1Sole> PMID:17170027
- Khdrbs2 (KH domain containing, RNA binding, signal transduction associated 2): Khdrbs2<Tg(LRRK2*R1441G)135Cjli>/Khdrbs2<+> PMID:23936174
- Slc26a7 (solute carrier family 26, member 7): Slc26a7<tm1Sole>/Slc26a7<tm1Sole> PMID:19723628
- Cftr (CF transmembrane conductance regulator): Cftr<tm1Kth>/Cftr<tm1Kth> PMID:7560099; Cftr<tm3Bay>/Cftr<tm3Bay> PMID:7482032; Cftr<tm2Hgu>/Cftr<tm2Hgu> PMID:11823443
- Slc12a2 (solute carrier family 12, member 2): Slc12a2<em1Dlp>/Slc12a2<+> PMID:31655271; Slc12a2<em1Dlp>/Slc12a2<em1Dlp> PMID:31655271
- Stk11 (serine/threonine kinase 11): Stk11<tm1.2Rdp>/Stk11<+> PMID:12226664
- Mir29a (microRNA 29a): Mir29a<em1Smoc>/Mir29a<em1Smoc> PMID:30827505
- Trim31 (tripartite motif-containing 31): Trim31<em1Cya>/Trim31<em1Cya> PMID:27929086
- Clec7a (C-type lectin domain family 7, member a): Clec7a<tm1Gdb>/Clec7a<tm1Gdb> PMID:17159984
- Kcne1 (potassium voltage-gated channel, Isk-related subfamily, member 1): Kcne1<tm1Sfh>/Kcne1<tm1Sfh> PMID:11438691
- Nlrp3 (NLR family, pyrin domain containing 3): Nlrp3<tm1Bhk>/Nlrp3<tm1Bhk> PMID:28939830
- Spdef (SAM pointed domain containing ets transcription factor): Spdef<tm1Shiv>/Spdef<tm1Shiv> PMID:20801882
- Gast (gastrin): Gast<tm1Lcs>/Gast<tm1Lcs> PMID:15735748
- Ghsr (growth hormone secretagogue receptor): Ghsr<tm1.1Lex>/Ghsr<tm1.1Lex> PMID:18657539
- Retnlb (resistin like beta): Retnlb<tm1Mer>/Retnlb<tm1Mer> PMID:16815164
- Mir205 (microRNA 205): Mir205<tm1.2Yir>/Mir205<tm1.2Yir> PMID:23974039
- Lepr (leptin receptor): Lepr<db>/Lepr<db> PMID:17023554
- Tsix (X (inactive)-specific transcript, opposite strand): Tsix<tm1Enl>/Tsix<+> PMID:11262229
- Col2a1 (collagen, type II, alpha 1): Col2a1<sedc>/Col2a1<sedc> PMID:12968670
- Sox2 (SRY (sex determining region Y)-box 2): Sox2<tm1Lpev>/Sox2<tm2Lpev> PMID:17522155
- Slc22a1 (solute carrier family 22 (organic cation transporter), member 1): Slc22a1<tm1Ahs>/Slc22a1<tm1Ahs> PMID:11463829
- Cav1 (caveolin 1, caveolae protein): Cav1<tm1Mls>/Cav1<tm1Mls> PMID:15937515
- Kcnn4 (potassium intermediate/small conductance calcium-activated channel, subfamily N, member 4): Kcnn4<tm1.1Jele>/Kcnn4<tm1.1Jele> PMID:16571783
- Fgf9 (fibroblast growth factor 9): Fgf9<tm1Dor>/Fgf9<tm1Dor> PMID:18653563
- Il6st (interleukin 6 signal transducer): Il6st<tm1Ern>/Il6st<tm1Ern> PMID:14699500
- A4gnt (alpha-1,4-N-acetylglucosaminyltransferase): A4gnt<tm1Jnaka>/A4gnt<tm1Jnaka> PMID:22307328
- Kcnma1 (potassium large conductance calcium-activated channel, subfamily M, alpha member 1): Kcnma1<tm1Ruth>/Kcnma1<tm1Ruth> PMID:16571783
- Npr2 (natriuretic peptide receptor 2): Npr2<slw>/Npr2<slw> PMID:20616347
- Glp2r (glucagon-like peptide 2 receptor): Glp2r<tm1Ddr>/Glp2r<tm1Ddr> PMID:22253424
- Jam3 (junction adhesion molecule 3): Jam3<tm1Rha>/Jam3<tm1Rha> PMID:17455169

Phenotype: abnormal digestive system physiology
any functional anomaly of the organ system that converts ingested food to nutrients and energy
Identifier: MP:0001663
Synonyms: digestive system physiology abnormalities; digestive system: functional anomalies
Parent terms: is a digestive/alimentary phenotype
Child terms with annotated genes: gastrointestinal hemorrhage (43); abnormal digestion (102); stomach inflammation (31); dysphagia (3); esophageal inflammation (2); peritoneal inflammation (12); stomatitis (1); abnormal defecation (79); abnormal salivary gland physiology (56); abnormal stomach pH (17); meteorism (22); abnormal exocrine pancreas physiology (10); abnormal gastroesophageal sphincter physiology (2); abnormal intestine physiology (300); abnormal gut flora balance (23); aerophagia (4); abnormal gastrointestinal motility (52)
